Combined Exocrine Pancreatic Insufficiency
Rattus norvegicus, Rat Genome Database disease ontology annotations

Identifier: DOID:9001423
Synonyms: Johanson-Blizzard syndrome
Parent terms: is a exocrine pancreatic insufficiency; is a inherited metabolic disorder
Evidence codes: ISO sequence orthology

Genes annotated directly (1):
- Ubr1 (ubiquitin protein ligase E3 component n-recognin 1): ISO from ClinVar PMID:16311597
